Organism: Homo sapiens
Source: Harmonizome dataset GO Biological Process Annotations 2023
Set type: biological process
Association: gene-biological process associations from curated gene annotations
Measurement: association by literature curation

Genes (7):
- CHRNA7 (cholinergic receptor nicotinic alpha 7 subunit)
- NELL1 (neural EGFL like 1)
- PHACTR1 (phosphatase and actin regulator 1)
- PTN (pleiotrophin)
- SEMA3A (semaphorin 3A)
- TAOK2 (TAO kinase 2)
- ZNF365 (zinc finger protein 365)

Gene list: dendrite arborization
Link: http://amigo.geneontology.org/amigo/term/GO_0140059
